# kidney vasculature development

Organism: Xenopus laevis
Source: Gene Ontology annotations
Aspect: biological process
Evidence codes: TAS traceable author statement

The process whose specific outcome is the progression of the vasculature of the kidney over time, from its formation to the mature structure.

Genes annotated directly (1):
- wt1.S (WT1 transcription factor S homeolog): acts upstream of or within, TAS PMID:9787767

Further genes annotated to more specific terms (1):
- tcf21.L (transcription factor 21 L homeolog)

Identifier: GO:0061440
Parent terms: is a renal system vasculature development; part of kidney development
Child terms with annotated genes: kidney vasculature morphogenesis (1); glomerulus vasculature development (1)
